Organism: Homo sapiens
Source: Harmonizome dataset GeneRIF Biological Term Annotations
Set type: biological term
Association: gene-biological term associations from literature-supported statements describing functions of genes
Measurement: association by literature curation

Genes (195):
MME, IGF2BP3, CALB2, HLA-DRB3, TYMS, VEGFA, HLA-B, BAG3, NOS3, TCL1A, UBE2C, FMR1, ECD, HLA-DRB1, TPO, SALL4, MDM2, MICA, SLC25A27, ILK, PTEN, HLA-DRB4, SRC, CRP, KIT,
THBS1, MEFV, SSTR5, PTGS2, SLC11A1, IRX1, GNAS, ERBB2, NAPSA, EGF, KDR, CLDN18, MAF, BAG1, TP53, BAX, TJP1, PLAUR, GCG, PRLR, JAKMIP2, SEPTIN9, ID4, CXCR3, SERPINE1,
IKZF4, CYP3A4, CDC73, CEACAM5, MKI67, ADRB1, BIRC5, EZR, GATA3, CCNE1, MMP9, CCNB1, CDH3, NOD2, CDX2, EGFR, GPC3, LGALS3, ENAH, MIR21, PGR, KRT7, RPH3A, MUC5AC, TMPRSS4,
MUC1, LCN2, BBC3, TP63, INS, ERBB3, TFRC, LHX1, SSTR4, PIK3CA, PTPN22, APOH, HBG2, CDKN2A, ESR1, MSLN, HGF, CCN5, ERG, JAK2, PARP1, CRLS1, TGFA, MMP2, CLDN7,
MAGEC1, MAPT, NFKB1, MTA1, TIMP2, ALDH2, CEACAM6, IL5RA, STAT6, BCL2, CD1A, MUC2, TNFRSF10B, TERT, CDKN1B, SKOR2, CCND1, SSTR2, TNFSF10, CDH1, REL, NKX2-1, CD99, PRRT2, GDF3,
WT1, FCRL4, CTNNB1, TF, ALDH1A1, F2R, TGFB1, PLK1, BRCA2, AMACR, FGFR2, CLDN1, CEACAM1, EBF3, NCAM1, CD24, MUC6, PDCD1, CDKN1A, PTK2, BRAF, RHOA, GSTM1, SLC2A1, PRMT2,
UGT1A, NR1H4, SELL, ICAM1, ESR2, ALK, CD34, AANAT, FASLG, CASP3, SLC5A8, PPARG, GAD2, PDPN, RETN, DRD2, NAB2, IL1RN, AKT1, C4B, TNF, PROM1, TNFRSF1B, KRT5, FLT3,
KRT20, SERPINB3, MET, TLR4, ABCG2, PDGFRA, KLK6, HIF1A, PGF, TIMP1, IL2RA, MIR205, FN1, CD44, PAPSS1, AR, RELA, KRT19, MTNR1A, BRCA1

Gene set: positivity
